Organism: Homo sapiens
Source: Probes & Drugs

Targets (5):
- CSNK1D (casein kinase 1 delta): inhibitor; biochemical pActivity 5.66
- AAK1 (AP2 associated kinase 1): inhibitor; biochemical pActivity 5.71
- MAP3K20 (mitogen-activated protein kinase kinase kinase 20): inhibitor; biochemical pActivity 5.84
- GAK (cyclin G associated kinase): inhibitor; biochemical pActivity 5.85
- TGFBR1 (transforming growth factor beta receptor 1): biochemical pActivity 5.4

Compound: GW684083X
